Organism: Xenopus tropicalis
Source: Xenbase phenotype annotations

Genes whose perturbation gives this phenotype (1):
- nup205 (nucleoporin 205kDa): morpholino injection PMID:33065118

Phenotype: abnormally decreased number of cilium in the mucociliary epithelium
The presence of a reduced number of cilium in the mucociliary epithelium.
Identifier: XPO:0131430
Synonyms: Reduced number of cilium in the mucociliary epithelium
